Organism: Homo sapiens
Source: Probes & Drugs

Targets (4):
- ADRA2C (adrenoceptor alpha 2C): biochemical pActivity 5.72
- DRD4 (dopamine receptor D4): antagonist; biochemical pActivity 8.82; cellular pActivity 8.56
- HTR1A (5-hydroxytryptamine receptor 1A): biochemical pActivity 5.87
- HTR2A (5-hydroxytryptamine receptor 2A): biochemical pActivity 6.43

Compound: A-381393
